GO term: indole-3-glycerol-phosphate lyase activity
Species: Nakaseomyces glabratus CBS 138
Database: Gene Ontology annotations
Description: Catalysis of the reaction: (1S,2R)-1-C-(indol-3-yl)glycerol 3-phosphate = indole + D-glyceraldehyde 3-phosphate.
Identifier: GO:0033984
Parent terms: is a aldehyde-lyase activity
Aspect: molecular function
Evidence codes: IEA electronic annotation

Genes annotated directly (1):
- CAGL0F00253g: enables, IEA
